Organism: Homo sapiens
Source: Harmonizome dataset GeneRIF Biological Term Annotations
Set type: biological term
Association: gene-biological term associations from literature-supported statements describing functions of genes
Measurement: association by literature curation

Genes (43):
- TSPY1 (testis specific protein Y-linked 1)
- ALB (albumin)
- NPR2 (natriuretic peptide receptor 2)
- PLA2G2A (phospholipase A2 group IIA)
- SFTPD (surfactant protein D)
- IL5 (interleukin 5)
- F2RL1 (F2R like trypsin receptor 1)
- TOP1 (DNA topoisomerase I)
- EGR1 (early growth response 1)
- CFAP57 (cilia and flagella associated protein 57)
- BTNL2 (butyrophilin like 2)
- ABL1 (ABL proto-oncogene 1, non-receptor tyrosine kinase)
- APP (amyloid beta precursor protein)
- RAB11B (RAB11B, member RAS oncogene family)
- CTSD (cathepsin D)
- KIF5B (kinesin family member 5B)
- BACE1 (beta-secretase 1)
- CCR4 (C-C motif chemokine receptor 4)
- ATP7A (ATPase copper transporting alpha)
- PRKG2 (protein kinase cGMP-dependent 2)
- IGHE (immunoglobulin heavy constant epsilon)
- ATF2 (activating transcription factor 2)
- MRC1 (mannose receptor C-type 1)
- NAT1 (N-acetyltransferase 1)
- CTNNB1 (catenin beta 1)
- THBS1 (thrombospondin 1)
- GABRG3 (gamma-aminobutyric acid type A receptor subunit gamma3)
- FGD4 (FYVE, RhoGEF and PH domain containing 4)
- IRF6 (interferon regulatory factor 6)
- MLC1 (modulator of VRAC current 1)
- PLD1 (phospholipase D1)
- GNAI1 (G protein subunit alpha i1)
- CXCL8 (C-X-C motif chemokine ligand 8)
- IDO1 (indoleamine 2,3-dioxygenase 1)
- NPR1 (natriuretic peptide receptor 1)
- CCR3 (C-C motif chemokine receptor 3)
- TPMT (thiopurine S-methyltransferase)
- CALR (calreticulin)
- IL13 (interleukin 13)
- IL4 (interleukin 4)
- DPP4 (dipeptidyl peptidase 4)
- CSTA (cystatin A)
- F2R (coagulation factor II thrombin receptor)

Gene set: der
